microRNA: hsa-let-7g-5p (part 2 of 3)
Species: Homo sapiens
Database: DIANA-TarBase v9

Targets supported by HITS-CLIP, continued:
VDAC1, GABRA1, ELAVL3, ARL4C, SYN2, VPS37A, ZBTB42, EIF2AK1, PCP4, ENSG00000284989, WWC1, INPP4B, PRKCA, PRICKLE3, LY6K, ZNF583, LINS1, TRIM60, CENPB, C1orf50, CSMD2, HEATR5A, SCFD2, PAPSS2, SLC1A4,
NKAIN2, SCUBE1, VPS13A, MYO7A, LCP2, ZC3H6, ENSG00000258461, TIMM29, ENSG00000256206, FAM114A2, GRIA2, USP49, TMTC2, CEBPB, FNDC4, CLEC2L, C1orf115, BCL2L12, ANKRD9, ATP8B4, SYT6, OGN, DLG1, CDSN, TCIM,
KDM4C, CHAF1B, TXK, PCK1, USP35, ENSG00000290180, WWC2, ELFN1, XKR4, PCDHGB5, LGALS3, CES1, ENSG00000262302, MYH11, RNF145, CHEK2, SHARPIN, SLCO4C1, ZNF777, FBN1, DRAXIN, LPIN2, AP5S1, CCDC15, ISCA1,
FSD1L, ENSG00000286192, SPOUT1, BKGD, MMD2, PRMT9, CRYZ, ELAVL2, ENSG00000289758, ATP6V1G2-DDX39B, RBM27-POU4F3, TMX3, MYO19, MRPL28, LMO2, GFPT2, DNAH14, ANK1, STIM2, NLGN4X, LAPTM5, SALL2, RSAD2, CYP1B1, H2BC14,
HRH2, CRACD, UNC80, DNM1L, DMAP1, ACAD10, MAPRE1, DBI, HNRNPA3, ILKAP, SCAF11, ENSG00000260272, MEGF10, NABP1, ARHGEF9, INTS10, ADAM22, DAP3, FOXG1, UBALD1, RAC1, HDHD5, COBLL1, PLAT, SH3GL3,
MEIS3, MAP3K10, DBP, SRGN, MAF, NPAS3, SPATA7, MLIP, G2E3, NBPF19, ABRACL, GUCY1A1, NDE1, FZD2, RASEF, UGGT2, CDK5RAP3, ZNF17, SEZ6L2, KCTD15, ERCC1, ENSG00000255872, EIF4E, SOWAHA, ALPL,
UNC5A, SLITRK5, FXR2, MESD, SCG2, G6PC1, MYD88, COL4A5, PRKCD, CTSH, HAPLN4, SLC67A1, KIAA0319L, CDC5L, WT1, ATG13, HTR2C, NBPF12, ARFGAP1, ABHD12B, AFAP1L2, TRIM59-IFT80, C8orf44-SGK3, NSA2, FANCA,
APH1B, ABCA3, HEPACAM2, DUS1L, PHLDA3, STK36, SCHIP1, RBM19, VCPIP1, FN3K, ITFG2, PRICKLE1, SPATS2L, RNF152, ABCB7, ENSG00000273217, ZNF595, NWD2, HDAC11, PLD2, ENSG00000264058, IFT81, OVCA2, RNF2, KDM1B,
RIGI, KEL, EHHADH, SPIDR, CACNA1C, PTPRT, ZNF891, DGKI, MYB, LHX4, ANKRD50, OR2M3, RMI1, ZNF844, TRMT1, CDH20, COL5A1, KLC4, PDGFA, PERP, FGD5, HSD17B13, SDHAF2, ZBED8, RUNDC1,
TMEM116, ICE2, CIART, REG3A, IFT70B, ZDBF2, RHOBTB1, IGFBP5, TBC1D19, BCL2L13, RAB11FIP1, PRKCB, ENSG00000259753, COG3, EMC9, MYO16, GRINA, ATRNL1, ARL8B, NYAP2, DCN, D2HGDH, SLC15A3, PTTG1, LCORL,
IPMK, POLA1, ZSCAN21, HECA, NRCAM, CRYZL1, SAP30, HLF, F13A1, ZIM2, SGIP1, HOPX, TTLL5, ZNF736, PSD2, NICN1, ODF2L, ACTR2, CARF, YPEL5, ZDHHC17, LHX2, NRROS, OSBPL2, GPC5,
NOD1, HPS3, NUP62CL, ENSG00000284773, GALR3, PLEKHG4, HAPLN2, KIF16B, PNMA2, TPP2, ST8SIA4, ENSG00000257390, XXYLT1, ADAMTS15, IGSF3, RASGRP2, PEX39, PROSER3, RCBTB2, ZC3H12B, NSL1, RRP8, EYA1, UBL5, C8orf48,
MPND, EYA3, ZNF608, ITSN1, UIMC1, ADAM23, SYBU, FCN1, TMEM170B, PTGS1, ADAMTS9, PLA2G15, NELFE, REXO2, ZFP92, CNPY2, PCDHGB7, BBS1, SUSD4, PSMB5, NDN, INTS8, FOXF2, PPIF, DCUN1D4,
GPR21, PTOV1, MAS1, ZNF304, GGT7, LBX1, LYRM1, LEPR, CDH2, CYYR1, TTC19, ATP7B, CAMK2B, ERAP2, GRHL1, ATL1, SEPTIN3, DOC2B, GRK5, DLGAP2, PCDHA10, CABP1, RUNX1T1, A1CF, JADE3,
SMIM43, PADI2, ENSG00000285837, JMJD4, SLC2A8, GPR155, ANXA3, SLTM, EBF3, ZNF415, CCDC92B, SOD2, CERS1, H3C11, CCDC85B, UNC79, ELN, ZNF461, NTN3, RAB11FIP3, STXBP5, UGT8, NPIPA7, SLC35D1, PAK6,
ZNF423, ITGA8, SCN8A, TMC7, BIN3, DOCK10, SPTY2D1, NOVA2, SATB2, ELOVL2, KBTBD11, TFAM, PPP1R8, DNAJC18, ENTREP1, RFC4, SLC16A12, IRF7, MSRB2, COPS8, DDX28, TMEM127, WWTR1, TCAP, RAB31,
SNX11, LMAN1, LAMA4, TMEM240, TMEM54, EIF2S3, ABLIM2, MT3, QNG1, TIMCC, ZMAT1, FAM217B, FOXI3, BIRC3, LPAR4, CDH10, H2BC26, TRPC4AP, CDK1, KIF11, MKRN1, CRYAB, LDAF1, DISP1, DDHD2,
ANAPC11, ZNF483, SCML1, ETFB, RBMXL1, LMF2, CCDC22, TANK, HMOX2, ACVR1C, DCUN1D5, NIPAL3, RRP1B, TNFSF12-TNFSF13, ENSG00000272916, IPPK, CCDC30, TCF25, PURG, GNA11, TTC7B, C1QL2, KLK10, PACSIN1, PCDHA8,
FANCL, VAMP5, ANP32D, PDK3, RAB33B, MAP2K1, PRSS1, SLC2A13, CCDC86, ANGPT2, S1PR5, FOXI1, POTEF, CTR9, CXCL14, TMEM129, METTL25, MPHOSPH8, HES6, RAB30, TMEM87B, HYPK, RRAGD, SORCS3, COL5A2,
CMTM4, FAM13C, SNAPIN, H2BC12, ZNF284, TDRKH, IMPDH1, BCAS1, EIF1AY, ENSG00000269590, IQCJ-SCHIP1, ZNF670, TXNDC16, PDE2A, DGLUCY, CRIPT, KLHL4, BAG2, SUPT6H, ZNF493, ENO2, DHPS, BLOC1S5-TXNDC5, ZBTB18, MED12L,
ACER3, GEMIN7, GTPBP8, SRA1, ADCYAP1R1, PDE6B, GEMIN4, MIMS2, STK17B, PROX1, OSBPL3, SYNRG, RWDD2B, PCDH9, UBE2V1, TUBA1A, TMED2, TTBK1, HEBP2, ZNF324B, ARHGEF37, MCHR1, NOMO2, WDR75, ZC3HAV1L,
SH3RF2, NDC80, PPP1R12C, DLX6, MYO5C, OLFM1, VSNL1, PATJ, PRMT7, DAPK3, CACNB1, C4B, RILPL1, EPS8L1, HEMK1, POLR3D, APBB1, CCS, HLCS, AK9, MYOCD, KLF11, LRRC4B, GATA3, RNF227,
TRMT44, SGCG, FHDC1, USP45, ELAPOR1, GPN1, CREB3L1, ENSG00000288684, GPD2, PEF1, ANKFN1, R3HCC1L, SETBP1, PRKAG1, FBLN5, LUC7L3, RUMY4, ENSG00000286231, TONSL, ZMAT5, SLC6A4, TTC12, PCYT1B, MATCAP1, HIGD1B,
MPHOSPH9, SENP8, SRSF12, MAN1B1, ATP7A, DISC1, CORO7-PAM16, TCEAL4, FIG4, RIT2, HYAL3, ENG, MAIP1, NDUFB11, OPRD1, ZNF610, NDUFAF5, CWC25, AFG2A, PNPLA5, ENSG00000283580, TTYH2, PCDHA6, SOHLH2, CCDC51,
THNSL1, OPRM1, GOLGA7B, SEPTIN9, EHD2, USP27X, ATP4A, DERA, RPS6KA5, ENSG00000285827, PLXDC2, ATCAY, ZCCHC24, SEC23A, POTEM, SAR1B, CTTNBP2, TRIP11, ABCB6, DCTN2, FAM8A1, ANXA5, POGLUT1, RXYLT1, PTGES,
CHID1, PCDHGC4, PSMD6, C1QL3, NACAD, WAPL, INPP5F, NXPH4, SLC6A11, DDX19B, SAXO4, PMS1, AATF, MCM4, CELA3A, RAPGEF5, H4C14, GPC6, VPS9D1, ENSG00000285901, OBSCN, DEPDC5, STK26, ARHGAP27, PARN,
SRRM3, MCUR1, FKBP1B, KLF12, NCAM2, KATNA1, DES, H2AC15, SELENOP, SCP2, RBM47, UROS, ENSG00000141979, SELENOT, GOLGA1, SLC15A2, PPP3CB, ZBTB11, C6orf132, EPM2AIP1, CACNA1I, KIF15, CABLES2, SVEP1, COX6C,
SMIM7, ENSG00000285635, JPH1, DUSP26, ADPRHL1, ARVCF, MFSD2B, MYOC, CTRB1, ENSG00000267477, EPPK1, ENSG00000266076, ZNF765, CACNA1G, FNDC9, MEDAG, ZNF619, STK10, TMEM254, NLRP1, REG3G, SAYSD1, MYH10, DPY19L1, TMEM200A,
NOAZFP, MRI1, ABCB8, PRRT2, PCDHA11, COX5A, ALDOA, SLC25A15, TOMM40, PC, PDCD10, TMEM51, PWWP2B, EOMES, ITIH2, STX10, IER3, CLINT1, FBXL7, CELF4, ADCY10, PREX1, PCDHGC5, CNTNAP5, NEB,
XKRX, TRIM3, PCDHA5, HSD17B12, ITGA7, MCM6, ALK, ITPKC, SPRED3, EMILIN3, SNED1, CPSF3, PPID, TIGD1, SCN4B, YIPF4, IL1R1, GRIK5, PIK3IP1, ZC3H14, GFOD2, PLEKHG2, ART4, BTN3A3, BNC1,
OTUD1, CHST14, UCP2, MCF2L2, PPIG, BBS2, ATXN7L2, CD24, ERCC8, ENSG00000258529, PKP3, FST, SCRT2, PIAS3, ITGB1BP1, MAP1A, GLE1, SLC35F1, PEX1, ARC, OBI1, LEO1, GPR162, PHF21B, SYNPO2,
CSAD, DSE, CHI3L2, NANP, SEC11A, RIMBP2, ADCK1, CEBPZOS, BTBD17, ATP10D, ABI3, AK3, ATF5, COQ5, DYM, N4BP3, ABHD16A, SYN1, GOLGA6C, SERGEF, ABRAXAS2, IL6, PCDHA12, PAX6, NIBAN1,
ATE1, TRANK1, HBA1, OSBPL10, PTCHD1, FAM219B, ADRA2A, TMEM250, CFH, FLT3LG, STAB1, PRDX5, KCNJ6, SNX17, RCBTB1, KALRN, KDM5A, TIRAP, DNAJC24, HOMEZ, SLC38A4, TUBA4A, RABGEF1, ASAP3, RAB20,
SORBS1, ZNF283, POMP, CWF19L1, PUF60, GAREM1, ENSG00000285330, TLCD4-RWDD3, GOLIM4, UBA2, PRPS2, CNOT10, ENSG00000272305, SYNGR1, CDK17, RCOR3, NT5DC1, TGFA, ADAMTS12, SERPINB7, KCNQ2, PYGO1, DIO3, MCTP1, ATRN,
ZNF260, HAGH, DLGAP3, SLC17A7, ENSG00000289720, SLC26A2, YRDC, NDUFAF1, SGSM1, LCMT1, MINAR1, WWP2, CLDN5, COX6A1, IDH2, TMX4, NINL, MPI, STXBP5L, AVPI1, PFKFB4, BDKRB2, H2BC21, DIAPH3, GTF2E2,
SLC12A6, ROBO2, SEC14L5, ENSG00000285942, DCHS2, PAK3, ETS1, FAF2, TMEM35A, ERV3-1, SRGAP3, RPAP2, FCGR3A, CFAP44, ANKRD12, PLEKHO2, ENSG00000285816, CDC42EP2, AFP, FSBP, NHSL2, GABRG2, SEPHS2, ENSG00000286001, ZNF880,
ZBTB12, ISL1, TRIM66, CCDC6, RPS19BP1, SORT1, SHH, SPATC1L, PPP2R2C, PMP22, HNMT, MEIS2, POLDIP2, TMEM132C, STARD8, IGF1, PYGM, KCNC2, KBTBD3, PIMREG, KIF26B, PER3, CCDC167, PELI3, OPCML,
KCTD7, GMDS, ANKRD18A, DNAH2, HADHA, MLH3, RNF228, ABCB10, NUDT11, UBIAD1, SLC31A2, POPDC1, CNFN, MTFMT, WDR13, DDX21, CARD10, LAMTOR1, FPR1, CLTCL1, FXYD6, SAAL1, BRME1, MCM9, TNS2,
CEMIP, MRPS10, KIF7, GMPR2, LONP2, PLEKHG3, CCDC138, NFATC4, CDIP1, ST18, CASTOR2, KCNB2, ARHGAP42, SLC9A7, LEPROT, STAP2, TRMT5, DHX40, BIRC5, ITGA1, SLC30A7, SLC4A5, ADAMTS6, ARHGEF25, GABBR2,
CDO1, NUP210L, KCTD9, RNF146, NUP133, ARHGAP44, FGD4, ARMCX2, TASP1, ENSG00000283782, ATP2B2, DHX29, DZANK1, JAKMIP3, KYAT3, RASA4, CIBAR1, MAP1LC3B, HSPA12A, MAGOHB, TENT4B, ACTRT3, CAVIN2, CCKBR, EHBP1L1,
ANKAR, FMN1, BIVM, P4HTM, RACGAP1, ABHD12, NTAQ1, ABCC11, LACTB, ADAM12, TMEM256-PLSCR3, SLC6A14, DHX58, EFCAB11, LRRC24, CLCN6, SYNGR2, ALOXE3, SLITRK4, CKM, SCN2B, KCND3, C18orf32, GABRA2, BCL2L2-PABPN1,
TMEM265, ARRDC2, MYEF2, PGPEP1, PROS1, SEPTIN7, MC1R, DDX56, RUVBL2, ZFY, HAUS4, SNX14, FECH, ZCCHC7, YIPF2, ENSG00000288698, IGSF8, ENSG00000283189, IST1, HAND1, ALKBH8, RPL37, TRAF6, SHISA9, ARNT2,
UBQLN1, ZNF382, MED28, BLM, PTGFRN, CENPL, OAZ2, NUDT19, POLK, SAMD9L, NPM3, ENSG00000285897, SIN3B, EXOC2, ZNF791, CACNA2D1, TRIM38, POLR1F, ZSWIM4, GPC2, MAP3K12, PTPRZ1, SCAPER, PCDHB11, TTLL7,
TRERF1, ENSG00000251537, ERCC6L2, CBLN2, NPTX1, WNT2B, CUX2, FAM131B, FZD4, ALKBH1, HADHB, CDKL2, NBR1, MTRES1, SPACA9, SLC23A2, PCDHA1, TBL3, GIMAP4, CDH7, SRD5A3, C4orf33, RBPMS2, CHADL, SLC2A3,
MINPP1, GALNT7, VASH1, GLP2R, GOT1, PCDHGB2, SLC39A14, SYT17, GRAMD4, ZNF407, DNPH1, TIMM9, SYTL4, CNBP, CHMP2B, CHRDL1, RALY, TRABD2A, ACOT9, PCDHGA10, HNRNPH2, ENSG00000285854, HEATR6, IFT46, EIF2S1,
ENPP1, DNAJB9, TCF4, AP4S1, DVL1, UBE2J2, CEP15, AMPH, ABHD18, TPM4, BMAL2, GTPBP10, CBLC, PTPN13, TPTE, DPYSL3, UHRF2, ENSG00000285953, GABRB3, CPEB4, FMNL1, UBE2L3, TOM1L2, CEP170, WDR19,
SLC24A2, GPR27, RSPH3, PRRG1, LUZP2, PCDHGA5, FNTB, ZNF329, CBX1, ACTR1A, ACO1, TUBD1, BAG3, PODNL1, CISD1, WDR54, PLA2G4C, MUC15, XYLT1, HACD2, SMIM11, OR2L3, ST6GALNAC5, DHRS11, PCDHGA11,
PSMA1, STK38L, ABCF2-H2BK1, BCAT1, ELAPOR2, TRMT1L, FHL5, CACNG3, QTGAL, CLIC5, AFG2B, LRMDA, KLF9, AQP4, ENSG00000289282, HSPA13, GLOD4, TBL1X, AGXT, SNURF, TP53BP1, CYSLTR2, FIGNL2, TAF1L, MTMR9,
SHF, CTBP2, OLFML2A, ENSG00000256861, DSCAM, PDE8A, CHRNB2, ATXN10, GNAL, SMYD1, ZBTB49, FAM234B, SPRYD7, SEMA3G, FBXO11, DROSHA, ZNF568, FNBP1, LRRN2, B4GALT4, PPM1H, PSMC3IP, CLEC2B, ENSG00000228144, CCT6A,
CAP2, ZNF141, BBS4, LTA4H, NHEJ1, JAK2, KLHL32, ZNF420, DELE1, STAT5A, CLIP4, REEP1, RIC3, WBP1, TBX18, SOX11, ZNF638, PACS2, HIVEP3, MAPRE3, SMN2, ENSG00000285446, PGAP1, TRAM1L1, GIGYF2,
HECTD2, SARDH, RPS6KA6, LURAP1L, ST8SIA5, VPS50, CHRM1, LRRN3, TJP3, TMEM43, PCDHGA1, MXD4, GPR88, ENSG00000258830, CASP1, SENP5, GET4, SLC12A8, CPT1B, STAU2, ANXA2, SLC25A45, SMO, PREP, XRN2,
ENSG00000261832, SF3B5, CNOT8, FHIP2B, LRRC2, DNAAF9, ADH5, ATG10, ATP2A1, APBA2, ARPC1B, MAOA, FAIM, ENSG00000273167, TLE1, SPOCK1, PCDH17, FAM193A, NLRX1, GPR22, ZNF713, STC1, PARM1, FGD6, F11R,
CXXC5, SLC25A42, LYPD1, FAM228A, NYAP1, CCDC158, LPCAT4, SYDE1, BAX, CCDC134, SERPINF1, HAUS1, SLC38A6, HTD2, SFXN5, PLCB2, TBC1D31, DYNC2H1, TC2N, ANK2, COL13A1, EDA2R, PTPRN2, PLPP1, WDR90,
ENSG00000283149, ITGA9, RBKS, TBC1D12, STMN4, RASAL1, NAAA, UBE2QL1, POU3F3, SLC30A4, LYAR, ZNF875, ERCC5, VAMP3, CRTAC1, GASK1B, KBTBD11-OT1, RBM14-RBM4, ENSG00000261611, SLC32A1, RAB3C, IFNAR1, CHMP1B, IGFBPL1, FOXO4,
PPFIBP2, GPR176, SIRPB1, SKIDA1, UBTF, RAB6B, CAMKK1, NCOA4, SDCCAG8, MAGOH, SYT14, KIAA1586, ENSG00000257411, EMC10, FGFR2, CENPU, PTPRD, ENSG00000291312, MYO18A, PDE4DIP, SPART, CCSER2, SEMA5A, SEZ6, ELF2,
RAB40B, DDX59, SKAP2, CPN2, PDLIM7, TEX26, U2SURP, PCDHA13, ENSG00000258864, CHST10, MIEF2, ALDH6A1, ENSG00000285713, SDHB, MCTP2, ADGRB1, AGPS, GPX1, FAM216A, SUMO2, INPP4A, PCGF2, OLFM2, ACTL6A, B3GALNT2,
SUPV3L1, FGGY, PPP2R2B, MPV17L, HTR1F, SHB, CASP4, AP3M2, GABPA, STOX2, PDE7B, ZNF136, GYG2, EPHX1, SERPINA3, DNAAF11, SPATA6L, NR2F6, AFF3, COG7, OIP5, ZNF182, FAF1, PPIP5K2, FERMT2,
RNF8, INO80B-WBP1, TRMT2A, MRPL12, ENSG00000285991, KCNK2, SV2A, NCAPH2, ACTC1, FOXQ1, HSF4, ENSG00000260092, TOR1B, RHNO1, ZNF839, IFI6, TRIM37, RMND5B, RRAS, RNF130, ASTE1, TUBGCP6, COLGALT2, ZNF492, ENSG00000287694,
MOBP, TRIM67, AKIP1, RIOX2, MIER2, ESRRA, ZNF280C, DEPTOR, TBCC, AGPAT5, EPYC, TTC28, PCDHA2, PAWR, LONRF2, COPG2, EEF1AKMT4-ECE2, ENSG00000286185, CCDC177, GPR75, CEBPG, SLC38A3, PCDH8, CD99, TIMP3,
CCDC186, ABHD6, P2RX6, SEC63, NADSYN1, ADISSP, SLC35A3, TMEM165, GJA4, RPP40, YWHAH, SUN1, HERPUD2, RGS4, CHST12, TEK, STARD10, PTPN5, DCAF16, JUN, DLGAP1, DYNC1I2, BHLHE41, PITX1, CPEB1,
PEX5L, RAB29, TMEM109, ENSG00000249967, SERPINA1, STRN3, MRGBP, UBE2V2, RGPD1, RPH3A, PLCXD3, DEMA1, ING4, DNAJB1, TNFAIP8, BICC1, STS, SLCO1C1, ZC3H10, CUL1, CAMK2G, KIFAP3, MTSS1, PACC1, SDK2,
MALRD1, LYG1, CLVS2, ARSB, SCD5, VSIR, SPATA31H1, TMEM231, PTPRK, RNF157, ZSCAN26, CISD3, ZNF737, PTPDC1, MTUS2, PFDN1, ARHGAP32, C1S, SCAMP5, NLGN3, LRRC17, COPA, ZNF510, NMT2, CCDC92,
LHFPL4, ENSG00000268643, BABAM1, RNF175, GPSM1, SLC6A7, ANKDD1A, NBPF9, UBR5, FYRD1, CTXND1, MNAT1, OBSL1, CAMK1, ST6GAL2, COL8A1, GTPBP1, ODF2, RFC1, RNF181, CRYM, ZDHHC22, IER5L, FAM47E-STBD1, GGCX,
C9orf72, TYSND1, ARPP21, MGAT1, ZNF226, CEP78, ADCY5, GLIPR2, MUC20, ARPC5, SYNM, TNNC1, PIBF1, CALB2, KLHL13, MECOM, TDRD6, CREBL2, ANOS1, FASTKD2, CYP46A1, DRC11, CD34, PNPLA4, KAT2A,
NFRKB, GPRC5B, RAB23, TUBB1, OAT, MED16, USP44, H6PD, HOXB6, ADGRD1, ANO6, ZNF625, HCCS, VEGFC, GABBR1, BORA, LGALS8, KRABD3, FLRT1, DNAH10, PLPPR1, PCLO, VWA8, FAM149A, UBE2J1,
JAZF1, FBXO32, ACTBL2, PCSK2, PCDH11Y, ERC2, ADAMTS5, UBXN6, ACAN, KLHL34, PANK1, H4C13, RWDD3, PKIA, ENSG00000289690, CBLL1, SHROOM4, NME1, MCHR2, NIT2, EML3, LRRC37B, ZNF667, CEL, AUTS2,
LYRM7, SRR, SYT16, LRRCC1, ENSG00000260342, DBN1, ANKRD40, SOBP, TSFM, MRS2, DGKE, WDR7, TGM1, SEPTIN6, GOLM2, LAMTOR5, LRP12, CLOCK, FOXO3B, PTPRR, ZNF84, SLC25A11, MLC1, SATB1, NMNAT2,
SLC24A4, RBBP9, GID8, SPECC1L-ADORA2A, MOCS3, CARD19, SAFB, DTD2, NEK4, IL1RAPL1, LIPE, VPS16, KCNN4, KLHL31, GAD1, TRPC1, NEK8, LAMB3, TIMMDC1, CYSLTR1, KIF18A, CSTF2, EPB41L4A, CEP41, TRIM21,
HCN2, PNPLA7, ZNF780B, FGFBP3, RIMS3, USP6NL, GMCL1, MYH6, OSTF1, LAMTOR3, ANGEL1, NLN, SH3GL1, ITGB2, LRRC4, PLCD1, AIP, ENSG00000290315, EHD4, NOL3, CLGN, TPCN2, LIG3, TNS1, ZRANB3,
GSTZ1, CLASP2, OTUD5, ABCA13, FKBP3, GBP3, TMEM259, IKZF3, CHMP3, ZNF221, TPMT, NAPEPLD, PDCD1LG2, CLPSL1, ILDR2, APEX2, BEX2, NTM, TAOK3, DNAJB5, DYNLT1, TDRD1, KDM1A, CC2D1A, RHOQ,
HGSNAT, CYBRD1, LUM, COL26A1, DDX49, NAMPT, PDLIM3, CH25H, PCDHA7, COPS4, ZNF497, RIOK2, PGR, BUB1, PHKG1, EPHA1, IFNAR2-IL10RB, PI16, ENSG00000273259, DENR, BCKDHB, ZNF653, CPLX2, CRB2, SPAST,
KLHL9, NTN4, APLP1, NAA16, ENSG00000285000, GPS1, MROH8, GTPBP4, RPS18, TRIM39, BTBD6, ETNK2, ACOT8, CIDEB, HSD17B10, CA8, MCUB, NPAT, RUNDC3B, LYST, LRRC7, TAC3, FCGBP, HBA2, TSTD2,
LAMA2, LPCAT2, GJB6, RNF207, SHPK, ENSG00000283761, RFX4, WTIP, SERPINI1, CYB561D1, CRB1, ZNF511-PRAP1, RGCC, COL9A3, GPR139, BMPER, ADGRA1, NR3C2, GPR153, PGBD5, SLC35A2

Targets supported by HITS-CLIP, Luciferase Reporter Assay, PAR-CLIP, qCLASH (1):
HMGA2

Targets supported by HITS-CLIP, PAR-CLIP (3772):
AAAS AAR2 AARS1 AARS2 AASDHPPT ABCA1 ABCA12 ABCA2 ABCB9 ABCC1 ABCC2 ABCC4 ABCF2 ABCG4 ABHD13 ABHD14A ABHD14A-ACY1 ABHD14B ABHD17C ABHD2 ABI2 ABI3BP ABL1 ABL2 ABLIM1
ABLIM3 ABR ABTB2 ACACA ACAP2 ACHE ACIN1 ACO2 ACP1 ACSF3 ACSL3 ACSL5 ACTA1 ACTB ACTG1 ACTN1 ACTN4 ACTR5 ACVR2A ACVR2B ADAM10 ADAM17 ADAM19 ADAM9 ADAMTS1
ADAR ADAT3 ADCY1 ADCY6 ADD1 ADD2 ADD3 ADGRA2 ADGRE5 ADGRG1 ADGRL1 ADGRL2 ADIPOR1 ADIPOR2 ADK ADM ADNP2 ADO ADORA2B ADRB1 ADRB2 ADRM1 ADSL AEN AFAP1
AFDN AFF4 AFG3L2 AFTPH AGAP1 AGAP2 AGAP3 AGFG1 AGO1 AGPAT1 AGPAT3 AGRN AGTPBP1 AHCTF1 AHCY AHCYL1 AHCYL2 AHDC1 AHNAK AHNAK2 AIF1L AJM1 AKAP1 AKAP11 AKAP13
AKAP8 AKAP8L AKT2 AKT3 ALAD ALCAM ALDH16A1 ALDH3B1 ALDH4A1 ALG10B ALG12 ALKBH6 ALMS1 ALOX5AP ALPK3 ALS2 AMBRA1 AMER1 AMIGO1 AMIGO2 AMMECR1L AMN1 AMOTL1 AMOTL2 AMPD2
AMZ2 ANAPC13 ANAPC2 ANAPC7 ANKH ANKIB1 ANKRA2 ANKRD11 ANKRD13A ANKRD13C ANKRD17 ANKRD44 ANKRD49 ANKS1A ANKZF1 ANLN ANO10 ANO8 ANP32A ANP32B ANPEP ANTXR1 ANTXR2 ANXA1 ANXA11
ANXA7 AOC2 AP1B1 AP1G1 AP1M1 AP1S1 AP2A1 AP2A2 AP2B1 AP2M1 AP3D1 AP3M1 AP3S2 AP5B1 APBB2 APC APH1A API5 APLP2 APOBEC3C APOBEC3F APOOL APP APPBP2 APPL1
APPL2 AR ARAF ARAP3 ARF1 ARFGEF1 ARFGEF2 ARFGEF3 ARG2 ARGLU1 ARHGAP1 ARHGAP11A ARHGAP12 ARHGAP17 ARHGAP19 ARHGAP21 ARHGAP23 ARHGAP29 ARHGAP31 ARHGAP35 ARHGAP39 ARHGAP5 ARHGDIA ARHGDIB ARHGEF1
ARHGEF10L ARHGEF12 ARHGEF18 ARHGEF19 ARHGEF7 ARID1A ARID1B ARID5B ARIH2 ARK2N ARL5A ARL5B ARL6IP5 ARMC8 ARMH3 ARPC2 ARPC3 ARPIN ARRB2 ARRDC4 ARSJ ARV1 ASAH1 ASAP1 ASB6
ASCC2 ASCC3 ASF1A ASF1B ASH1L ASIC1 ASMTL ASNS ASPH ASTN2 ATAD2B ATF1 ATF2 ATF7 ATF7IP ATG14 ATG2A ATG2B ATG9A ATL2 ATL3 ATMIN ATN1 ATOSB ATP11A
ATP13A1 ATP13A2 ATP1A3 ATP2B1 ATP2B4 ATP2C1 ATP5F1A ATP5MJ ATP5PD ATP5PO ATP6AP1 ATP6V0A1 ATP6V0A2 ATP6V0B ATP6V0E2 ATP6V1A ATP6V1B2 ATP9A ATXN1L ATXN2 ATXN7L1 ATXN7L3 AURKA AXIN2 B2M
B3GALNT1 B3GALT2 B3GAT3 B4GALT1 B4GALT2 B4GALT3 B4GALT5 B4GAT1 BABAM2 BACE2 BACH2 BAG1 BAG5 BAHCC1 BAHD1 BANP BAP1 BARD1 BAZ1B BAZ2B BBS10 BBS7 BBX BCAM BCAP29
BCAR1 BCAR3 BCL10 BCL2L1 BCL2L2 BCL7A BCL7B BCL9 BCL9L BCLAF1 BCOR BCORL1 BCR BECN1 BEGAIN BEND4 BFAR BHLHE40 BICD1 BICD2 BICRA BICRAL BIRC6 BLOC1S4 BLOC1S5
BLTP1 BLTP3A BLVRB BLZF1 BMP2 BMP2K BMP4 BNIP3 BPNT2 BRAP BRCA1 BRCA2 BRD10 BRD2 BRD3 BRD4 BRD8 BRI3BP BRIX1 BRMS1L BROX BRPF1 BRPF3 BRWD1 BSDC1
BTAF1 BTBD2 BTBD7 BTBD8 BTF3 BTG3 BTRC BUB1B BUB3 BYSL BZW2 C11orf24 C17orf58 C19orf12 C19orf25 C19orf47 C19orf53 C1orf159 C1orf198 C1orf21 C1orf226 C1QTNF1 C3orf52 C4orf46 C5orf15
C6orf136 C6orf62 C8orf58 CA12 CABLES1 CACFD1 CACNA1H CACNA1S CACNA2D2 CACNB4 CACTIN CACUL1 CAD CADM4 CALCOCO1 CALM1 CALU CAMK1D CAMK2N1 CAMSAP1 CAMTA1 CAMTA2 CANT1 CANX CAP1
CAPN1 CAPN15 CAPN2 CAPN7 CAPNS1 CAPRIN2 CAPZA1 CAPZB CARMIL2 CARNMT1 CARS1 CASC3 CASD1 CASK CASP2 CASP3 CASP8 CAV1 CBFA2T2 CBFA2T3 CBL CBX2 CBX6 CCAR1 CCAR2
CCDC127 CCDC171 CCDC47 CCDC71 CCDC82 CCDC85C CCDC87 CCDC88A CCDC91 CCDC93 CCDC97 CCN5 CCNB1 CCNB2 CCND2 CCND3 CCNE2 CCNH CCNI CCNL1 CCNT2 CCP110 CCSER1 CCT5 CCT8
CD151 CD164 CD200R1 CD276 CD2AP CD2BP2 CD4 CD44 CD46 CD47 CD55 CD59 CD63 CD81 CD83 CD9 CDAN1 CDC14A CDC20 CDC23 CDC25A CDC25B CDC27 CDC34 CDC40
CDC42BPA CDC42SE1 CDC42SE2 CDC50A CDC6 CDC73 CDCA2 CDCP1 CDH1 CDH13 CDIN1 CDIPT CDK19 CDK2AP1 CDK4 CDK5R1 CDK5RAP1 CDKN1A CDKN2AIP CDS2 CDV3 CECR2 CELF1 CELF2 CELSR1
CELSR2 CELSR3 CEMIP2 CENPF CENPH CENPK CENPN CENPV CEP120 CEP126 CEP164 CEP170B CEP192 CEP20 CEP250 CEP295 CEP44 CEP55 CEP57L1 CEP85L CEP97 CERCAM CERK CERS2 CERT1
CES2 CFAP263 CFAP97 CFL2 CFLAR CGGBP1 CGN CHCHD1 CHD2 CHD3 CHD5 CHD8 CHD9 CHEK1 CHMP1A CHP1 CHRAC1 CHRNB1 CHST15 CHST3 CHST6 CHSY1 CHTF8 CHTOP CIAO2A
CIB1 CIC CILK1 CINP CIP2A CIPC CISD2 CISH CIZ1 CKAP2 CKAP2L CKAP5 CLASP1 CLCF1 CLCN3 CLCN5 CLEC16A CLHC1 CLK1 CLK2 CLMN CLN3 CLP1 CLPB CLPX
CLSTN3 CLU CLUH CMAS CMIP CMKLR1 CMTR1 CMYA5 CNDP2 CNKSR3 CNN3 CNNM1 CNNM3 CNOT1 CNOT12 CNOT2 CNOT6 CNOT6L CNOT7 CNOT9 CNP CNPPD1 CNST CNTNAP1 COA1
COG4 COL12A1 COL18A1 COL19A1 COL3A1 COL4A2 COL6A1 COL6A2 COLEC12 COMMD4 COPB1 COPS6 COPZ1 COQ10B COQ4 CORO1A CORO1C COX10 COX8A CPA4 CPAP CPD CPEB3 CPLANE1 CPNE1
CPNE2 CPNE8 CPS1 CPSF1 CPSF7 CPT1A CPT1C CPT2 CRAMP1 CRBN CREB3L2 CREB3L4 CREBBP CREBRF CRIM1 CRIP1 CRISPLD2 CRKL CRTAP CRTC1 CRTC2 CRTC3 CRY2 CS CSDE1
CSF1 CSGALNACT2 CSK CSMD1 CSNK1A1 CSNK1G1 CSNK2A1 CSNK2B CSPG4 CSRNP1 CSRNP2 CSRNP3 CSTB CSTF2T CTBP1 CTC1 CTCF CTDSP1 CTDSP2 CTDSPL CTDSPL2 CTH CTIF CTNNAL1 CTNNB1
CTNND1 CTNND2 CTNS CTPS2 CTSB CTSF CTSL CTSZ CTTN CTTNBP2NL CUEDC2 CUL2 CUL3 CUL4B CUL7 CXADR CXCL16 CXCR4 CYB561 CYB5B CYB5D1 CYB5R1 CYB5R3 CYB5R4 CYCS
CYFIP1 CYFIP2 CYLD CYP51A1 CYRIB DAAM1 DAB2IP DAG1 DAGLA DAXX DAZAP1 DBF4 DBNDD1 DBT DCAF1 DCAF11 DCAF12 DCAF15 DCAF17 DCAF7 DCAF8 DCAKD DCC DCHS1 DCK
DCLRE1A DCP1A DCPH1 DCPS DCTN1 DCTN4 DCUN1D2 DDA1 DDAH1 DDB1 DDHD1 DDR1 DDX1 DDX17 DDX18 DDX39A DDX39B DDX3X DDX3Y DDX42 DDX46 DDX5 DDX54 DDX6 DEDD
DEF6 DEF8 DENND11 DENND1A DENND1B DENND2B DENND4A DENND4B DENND4C DENND5A DENND5B DEPDC1 DESI2 DFFA DGAT1 DGAT2 DGCR2 DGKD DGKH DGKZ DHCR7 DHRS7 DHRS7B DHTKD1 DHX15
DHX30 DHX32 DHX33 DHX34 DHX38 DHX9 DIAPH2 DICER1 DIDO1 DIP2A DIP2C DIPK1B DIS3 DKK1 DLD DLG4 DLGAP4 DLGAP5 DMD DMPK DMTF1 DMTN DMXL1 DMXL2 DNA2
DNAJB11 DNAJB12 DNAJB14 DNAJB6 DNAJC1 DNAJC13 DNAJC14 DNAJC16 DNAJC27 DNAJC6 DNHD1 DNM2 DNMBP DNMT1 DOCK1 DOCK4 DOCK5 DOCK7 DOCK9 DOK3 DOK4 DOLK DOLPP1 DOP1A DOP1B
DORIP1 DOT1L DPAGT1 DPH1 DPM1 DPP4 DPP8 DPP9 DPYSL2 DPYSL5 DSC2 DSEL DSP DTX1 DTX2 DTX4 DUSP10 DUSP12 DUSP14 DUSP16 DUSP18 DUSP2 DUSP4 DUSP7 DUSP8
DUSP9 DYNC1LI2 DYNLL2 DYNLRB1 DYRK1A DYRK1B E2F2 E2F3 E2F6 E2F7 E2F8 EAF1 EAPP EARS2 ECD ECE1 ECH1 ECPAS EDC3 EDC4 EDEM1 EDEM2 EDF1 EDIL3 EDRF1
EEA1 EEF1A1 EEF1A2 EEF1B2 EEF1E1 EEF2KMT EEIG1 EEPD1 EFCAB14 EFHD1 EFHD2 EFNA3 EFNB2 EFR3B EFTUD2 EGR3 EHF EHMT1 EHMT2 EI24 EIF1 EIF1AD EIF1AX EIF2A EIF2B1
EIF3B EIF3E EIF3G EIF3H EIF3L EIF4A2 EIF4A3 EIF4B EIF4E2 EIF4ENIF1 EIF4G1 EIF4G3 EIF5 EIF5A EIF5A2 EIPR1 ELAC2 ELAVL1 ELF1 ELF4 ELFN2 ELK3 ELK4 ELL2 ELOVL1
ELOVL5 ELOVL6 ELP2 ELP5 ELP6 EMC1 EMC2 EMD EML6 EMP1 EMSY ENAH ENO1 ENPP4 ENSG00000111780 ENSG00000197991 ENSG00000198211 ENSG00000241489 ENSG00000251357 ENSG00000254692 ENSG00000268533 ENSG00000270299 ENSG00000284292 ENSG00000286268 ENTPD4
ENTPD6 ENTREP3 EP300 EP400 EPAS1 EPB41L1 EPB41L3 EPC1 EPC2 EPG5 EPHA2 EPHB2 EPHB4 EPN1 EPN2 EPOR EPS15 EPS8 ERAL1 ERBB2 ERBB3 ERBIN ERC1 ERCC3 ERCC6
ERF ERGIC1 ERGIC2 ERI2 ERI3 ERLIN1 ERLIN2 ERN1 ERP29 ESD ESPL1 ESRP2 ESS2 ESYT1 ESYT2 ETFA ETFDH ETNK1 ETS2 ETV3 ETV5 EVI5L EWSR1 EXO1 EXOC5
EXOC8 EXOSC8 EXOSC9 EXPH5 EXT2 EXTL3 EZH2 EZR F2R F2RL1 FA2H FADS1 FADS2 FADS3 FAM107B FAM111B FAM114A1 FAM117B FAM135A FAM13B FAM168A FAM168B FAM169A FAM171A1 FAM171A2
FAM193B FAM20B FAM20C FAM219A FAM222B FAM241B FAM43A FAM53B FAM89B FANCD2 FANCM FAR1 FARP1 FARSA FARSB FASTKD4 FAT1 FAT2 FAT4 FBL FBLN1 FBN2 FBRS FBXL12 FBXL14
FBXL16 FBXL17 FBXL18 FBXL19 FBXL20 FBXL4 FBXO25 FBXO3 FBXO30 FBXO31 FBXO38 FBXO41 FBXO42 FBXO46 FBXO7 FBXO8 FBXO9 FBXW2 FBXW5 FBXW7 FBXW9 FCF1 FCHSD1 FCHSD2 FDFT1
FDPS FEN1 FER FERRY3 FGD1 FGFR1 FGFR3 FGFR4 FGFRL1 FHIP1A FHIP1B FHOD1 FHOD3 FIBP FJX1 FKBP4 FKBP5 FKBP8 FKTN FLCN FLII FLNB FLOT2 FLRT2 FLT4
FMC1-LUC7L2 FMNL2 FNBP4 FNDC3A FNDC3B FNIP2 FOCAD FOS FOXA1 FOXJ2 FOXJ3 FOXM1 FOXN2 FOXO1 FOXO3 FOXP1 FOXP2 FOXP4 FRAS1 FRMD6 FRS2 FRY FRYL FUBP1 FUBP3
FURIN FUS FUT4 FUT8 FXN FXYD5 FYCO1 FZD1 FZD10 FZD3 FZD5 FZD6 FZD7 FZR1 G3BP1 G3BP2 GAA GAB1 GAB2 GABARAP GABPB1 GABRD GADD45A GAK GAL3ST1
GALC GALK1 GALNT1 GALNT10 GALNT11 GALNT18 GALNT3 GALNT5 GAMT GANAB GAPVD1 GAREM2 GART GAS6 GAS7 GATAD2A GATAD2B GATB GATC GBE1 GBF1 GCC2 GCFC2 GCN1 GCNT4
GDAP2 GDF11 GDI1 GEMIN5 GEN1 GET3 GFOD1 GFUS GGA1 GGA3 GHITM GID4 GIGYF1 GINM1 GINS1 GIPC1 GIT1 GJA1 GJB3 GJC1 GK5 GLB1 GLB1L2 GLCCI1 GLI2
GLIS3 GLMN GLS GLUL GLYR1 GMFB GMIP GMPPA GMPS GNA13 GNAI2 GNAQ GNB1 GNB2 GNB4 GNB5 GNE GNG4 GNG7 GNL1 GNPDA1 GOLGA3 GOLPH3 GOPC GORASP2
GOSR2 GOT2 GPAT3 GPAT4 GPATCH2 GPATCH3 GPCPD1 GPD1L GPHN GPR137 GPR137B GPR150 GPR161 GPR17 GPR180 GPRC5A GPRIN3 GPSM2 GPX3 GPX7 GRAMD1A GRAMD1B GRB10 GRB2 GRB7
GREB1L GRIA4 GRIN2D GRK2 GRK4 GRK6 GRN GSDME GSE1 GSK3B GSR GSS GSTK1 GSTO2 GTF2A1 GTF2A2 GTF2B GTF2E1 GTF2F1 GTF2H1 GTF2I GTF2IRD1 GTF3C1 GTF3C2 GTF3C3
GTF3C4 GTPBP2 GYG1 GYS1 H1-10 H2AC12 H2AC6 H2AX H2BC10 H2BC3 H3-5 H3C1 H4C4 H4C8 HACD3 HACL1 HACL2 HAPLN1 HAPSTR1 HAT1 HAUS2 HAUS6 HAX1 HBEGF HBP1
HCFC1 HDAC3 HDAC6 HDAC7 HDAC9 HDIP1 HDLBP HEATR1 HECTD3 HECTD4 HELB HELLS HELZ HERC1 HERC2 HEXA HEXB HEY1 HFE HHEX HHIPL1 HIBADH HINFP HIP1 HIP1R
HIPK1 HIPK3 HIVEP1 HIVEP2 HK1 HLA-DPA1 HLA-E HLTF HMBOX1 HMG20A HMGA1 HMGCS1 HMGN4 HMGXB4 HMMR HNRNPA0 HNRNPA2B1 HNRNPC HNRNPH3 HNRNPK HNRNPL HNRNPM HNRNPUL1 HNRNPUL2 HOOK3
HOXA11 HOXA3 HOXA5 HOXB4 HOXC5 HOXD8 HR HROB HS2ST1 HSF2 HSP90AB1 HSP90B1 HSPA2 HSPA4 HSPG2 HTATIP2 HTR3B HTR7 HTT HUS1 HUWE1 HYCC2 HYOU1 IARS1 IBTK
ICAM1 ICAM5 IDH1 IDH3B IDS IER3IP1 IFI44L IFIH1 IFITM10 IFRD1 IFT57 IGDCC3 IGDCC4 IGF2 IGHMBP2 IGSF9 IGSF9B IKZF2 IKZF5 IL17RA IL17RD IL1B IL21R IL6R IL6ST
ILF2 ILF3 ILK ILRUN IMP3 IMP4 ING3 INIP INO80 INO80D INPP5A INPPL1 INSR INTS1 INTS3 INTS5 INTS6 INTS6L INTS7 INTS9 IP6K1 IP6K2 IPCEF1 IPO13 IPO5
IQCB1 IQGAP1 IQGAP3 IQSEC1 IQSEC2 IRF2 IRF2BP1 IRF2BP2 IRF3 IRF9 ISG20L2 ISOC1 ISYNA1 ITGA2 ITGA5 ITGAV ITGB4 ITGB5 ITGB8 ITM2B ITM2C ITPR1 ITPR3 ITPRIP ITPRIPL2
ITSN2 IVD JADE2 JAG1 JAK1 JARID2 JMY JOSD1 JOSD2 JPT2 KANK1 KANK2 KANSL1 KANSL1L KANSL2 KANSL3 KARS1 KAT2B KAT6B KAT7 KAT8 KATNAL1 KBTBD2 KBTBD4 KBTBD6
KBTBD7 KCMF1 KCNAB2 KCNH3 KCNH5 KCNK1 KCNK6 KCNN2 KCTD12 KCTD17 KCTD20 KCTD21 KCTD3 KDELR3 KDF1 KDM2B KDM3A KDM3B KDM4A KDM4B KDM6B KDSR KGD4 KHDC4 KHNYN
KIAA0232 KIAA0513 KIAA1191 KIAA1217 KIAA1671 KIAA1958 KIDINS220 KIF18B KIF1B KIF1C KIF20A KIF23 KIF24 KIF2A KIF3A KIF3B KIF5C KIRREL1 KITLG KLC2 KLF2 KLF3 KLF4 KLF5 KLHDC10
KLHDC3 KLHDC8B KLHL11 KLHL18 KLHL20 KLHL21 KLHL22 KLHL24 KLHL29 KLHL3 KLHL36 KLHL5 KLHL8 KLK6 KMT2A KMT5A KMT5B KMT5C KNL1 KNSTRN KNTC1 KPNA1 KPNA3 KPNA6 KPNB1
KRAS KRCC1 KRIT1 KRR1 KRT7 KRT80 KRTCAP2 KXD1 KYAT1 L3MBTL2 LAMA3 LAMA5 LAMB1 LAMB2 LAMC2 LAMC3 LAMP1 LAMP2 LAMTOR2 LANCL1 LAPTM4A LAPTM4B LARGE1 LARP1 LARP4
LARP4B LARS1 LASP1 LATS1 LATS2 LBR LCA5L LCLAT1 LCOR LCP1 LDLRAD3 LDLRAD4 LEMD3 LENG8 LETM1 LETMD1 LGMN LHFPL2 LIF LIFR LIG1 LIG4 LIMCH1 LIMK1 LIMK2
LIN52 LLGL2 LLPH LMAN2L LMBR1 LMNA LMNB1 LMO4 LMX1B LNPEP LOC112694756 LONP1 LOXL1 LOXL2 LPAR1 LPAR2 LPIN1 LPP LRCH3 LRCH4 LRFN3 LRFN4 LRIG1 LRP10 LRP5
LRP6 LRPPRC LRRC1 LRRC20 LRRC23 LRRC28 LRRC41 LRRC42 LRRC47 LRRC8A LRRC8D LRRC8E LRRN1 LRWD1 LSM14A LSM4 LSR LSS LTAP1 LTBP3 LTBP4 LTBR LTV1 LUC7L LUC7L2
LUZP1 LY6G5B LYPD3 LYSMD1 LZTS2 LZTS3 M1AP MACF1 MACIR MAD2L2 MADD MAF1 MAFB MAFG MAGEA1 MALSU1 MAML1 MAN1A1 MAN2A2 MAN2B1 MAN2B2 MANBA MANEA MANEAL MAP1B
MAP2 MAP2K4 MAP2K7 MAP3K13 MAP3K2 MAP3K3 MAP3K4 MAP3K5 MAP3K6 MAP4 MAP4K2 MAP4K4 MAP7D1 MAPK1IP1L MAPK6 MAPK8 MAPK8IP3 MAPKAPK2 MAPKBP1 MAPRE2 MAPT MARCHF6 MARCHF7 MARF1 MARK2
MARK3 MARK4 MARS2 MARVELD1 MARVELD2 MARVELD3 MAST1 MAST4 MAT2A MAU2 MAVS MBD1 MBD3 MBD4 MBD5 MBD6 MBNL2 MBNL3 MBOAT1 MBOAT7 MBTPS1 MBTPS2 MCFD2 MCL1 MCM10
MCM2 MCM3 MCM3AP MCM5 MCM7 MCMBP MDC1 MDFIC MDGA1 MDH2 MDM4 MDN1 MEAF6 MED1 MED12 MED13 MED14 MED18 MED19 MED23 MED25 MED29 MED4 MEF2A MEF2C
MEF2D MEGF8 MELTF MEMO1 MEN1 MEPCE MEST MET METAP1 METAP2 MEX3B MEX3D MFAP1 MFAP3L MFF MFN1 MFN2 MFSD11 MFSD12 MFSD2A MFSD6 MFSD8 MGA MGAT2 MGAT3
MGAT4B MGAT5 MGAT5B MGLL MGRN1 MGST2 MIA3 MICAL1 MICAL3 MICALL1 MID1IP1 MIDEAS MIDN MIEF1 MIMS1 MINDY3 MIS18BP1 MKI67 MKKS MKLN1 MKNK2 MKX MLEC MLH1 MLLT1
MLLT3 MLLT6 MLPH MMACHC MMADHC MMP14 MMP15 MNT MOAP1 MOB3B MOB4 MOGS MON1B MON2 MORC2 MORC3 MOSPD2 MOSPD3 MOV10 MPC2 MPDU1 MPLKIP MPRIP MPZL3 MRC2
MRM1 MROH1 MRPL15 MRPL17 MRPL23 MRPL34 MRPL35 MRPL36 MRPL4 MRPL41 MRPL42 MRPL51 MRPL58 MRPL9 MRPS16 MRPS18B MRPS25 MRPS27 MRPS31 MRPS35 MRTFA MRTFB MSANTD2 MSANTD3-TMEFF1 MSANTD4
MSANTD7 MSH6 MSL1 MSL2 MSMO1 MSX2 MTA2 MTBP MTCH1 MTERF3 MTF1 MTF2 MTFR1L MTG2 MTHFD2 MTHFR MTMR11 MTMR12 MTMR3 MTMR4 MTMR6 MTO1 MTOR MTPN MTR
MTREX MTSS2 MTUS1 MTX2 MTX3 MUC1 MUC13 MUC5AC MUC5B MUC6 MVB12B MVD MVK MXD1 MXI1 MXRA7 MYADM MYBL2 MYCBP MYG1 MYH14 MYH9 MYO10 MYO1B MYO1C
MYO1D MYO1E MYO5A MYO9A MYO9B MYPN MYRF MYSM1 MZT2B N4BP2L1 N4BP2L2 NAA10 NAA15 NAA25 NAB1 NAB2 NACC1 NACC2 NAE1 NAF1 NAP1L4 NAPB NARS2 NAT10 NAT14
NAV1 NAV2 NAXD NBAS NBEA NBL1 NBN NBPF1 NCAPD3 NCAPG NCK2 NCKAP1 NCKAP5L NCKIPSD NCLN NCOA1 NCOA3 NCOA5 NCOA6 NCOR1 NCOR2 NCS1 NDRG1 NDRG3 NDST1
NDST2 NDUFA3 NDUFA8 NDUFAF4 NDUFS8 NDUFV1 NDUFV2 NECTIN2 NEDD1 NEDD4 NEK3 NEK7 NEK9 NEMP1 NES NET1 NETO2 NEURL1 NEURL4 NF2 NFATC2 NFATC3 NFE2L2 NFE2L3 NFIA
NFIB NFIC NFKB1 NFKB2 NFKBIB NFKBIZ NFX1 NFYB NGF NGFR NGLY1 NHLRC3 NHS NHSL1 NHSL3 NID1 NIF3L1 NIN NINJ1 NIPA1 NIPBL NISCH NKAP NKAPD1 NKTR
